Organism: Mus musculus
Source: Rat Genome Database disease ontology annotations
Evidence codes: IAGP association of genotype and phenotype; ISO sequence orthology

Genes annotated directly (7):
- Auts2 (autism susceptibility candidate 2): ISO from ClinVar
- Col11a2 (collagen, type XI, alpha 2): ISO from ClinVar PMID:10677296
- Dlx6 (distal-less homeobox 6): ISO from OMIA PMID:24699068
- Ebf3 (early B cell factor 3): ISO from ClinVar PMID:25741868
- Polr1a (polymerase (RNA) I polypeptide A): ISO from ClinVar PMID:25741868
- Snrpb (small nuclear ribonucleoprotein B): ISO from ClinVar
- Sox9 (SRY (sex determining region Y)-box 9): ISO from CTD PMID:19234473

Genes annotated directly: IAGP from MouseDO (4):
- Acvr2a (activin receptor IIA)
- Mapk1 (mitogen-activated protein kinase 1)
- Sox11 (SRY (sex determining region Y)-box 11)
- Tfrc (transferrin receptor)

Further genes annotated to more specific terms (8):
Eif4a3, Kif15, Mymx, Kynu, Mymk, Tgds, Rbm10, Col2a1

Disease: Weissenbacher-Zweymuller syndrome
An osteochondrodysplasia that results in shortened long bones and distinct facial abnormalities.
Identifier: DOID:4258
Synonyms: cleft palate 1; glossoptosis, micrognathia, and cleft palate; Piere-Robin syndrome; Pierre Robin's Sequence; Pierre Robin malformation; Pierre Robin Sequence
Parent terms: is a syndrome; is a osteochondrodysplasia; is a Jaw Abnormalities
Child terms with annotated genes: Carey-Fineman-Ziter syndrome (2); otospondylomegaepiphyseal dysplasia, autosomal dominant (2); Catel Manzke syndrome (2); TARP syndrome (1); Richieri Costa-Pereira Syndrome (1); Braddock Carey Syndrome (1)
